# Negative Regulation of Leukocyte Cell-Cell Adhesion (GO:1903038)

Organism: Homo sapiens
Source: Enrichr library GO Biological Process 2026
Set type: genes annotated to a Gene Ontology biological process
Resource: http://www.geneontology.org/

Genes (32):
ILDR2, ADTRP, CBL, TNFRSF14, WNK1, DUSP3, FYN, MIA3, PDCD1LG2, FGL1, CBLB, AKT1, PPARA, TIPE2, PAG1, VTCN1, BTLA, GPNMB, JAK3, PTPN11, IL4I1, CTSG, TIGIT, LAPTM5, PDCD1,
CD274, UFL1, ASS1, CTLA4, LAX1, PTPN22, LAG3
